prominent superficial blood vessels
Homo sapiens, Harmonizome dataset HPO Gene-Disease Associations

Link: http://compbio.charite.de/hpoweb/showterm?id=HP:0007394
Set type: phenotype
Association: gene-phenotype associations by mapping disease genes to disease phenotypes
Measurement: association by data aggregation

Genes (7):
- PTDSS1 (phosphatidylserine synthase 1)
- ZMPSTE24 (zinc metallopeptidase STE24)
- PPP1R3A (protein phosphatase 1 regulatory subunit 3A)
- ALDH18A1 (aldehyde dehydrogenase 18 family member A1)
- ANTXR1 (ANTXR cell adhesion molecule 1)
- LMNA (lamin A/C)
- PPARG (peroxisome proliferator activated receptor gamma)
